Transcription factor: CDX1 (caudal type homeobox 1)
Species: Homo sapiens
Database: ChEA3 tissue library, endocrine glands
Content: genes co-expressed with the factor in samples of this tissue

Co-expressed genes (300):
SLC7A3, TRIM71, RP11-270C12.3, ANKRD55, GYPE, STK33P1, INCA1, RP11-64B16.2, ANKRD18CP, RP13-492C18.2, CCNDBP1, PKD2L2, MLLT3, PDIA3P1, NMUR1, CD300E, RBM46, DAW1, ESRRB, ATP8B3, CYP2C19, AC091493.1, DPPA3, DEPDC4, B3GAT2,
USP32P2, ITPRIPL1, RPS6KA6, ARG1, PAX5, TPTE2P3, SERPINI1, HNF4A, EEF1A1P31, AC005255.5, TRIM60P13, KRT18P46, OTX2, NUCKS1P1, CTD-2132H18.5, SEPTIN10P1, RP1-321E8.5, OR2R1P, RP11-726G23.12, STRA8, CCL3L1, KRT18P25, RP11-292B8.2, KRT16P3, TLK2P1,
ZSCAN5B, SLC25A14P1, APOOP5, KRT18P16, ST13P2, AK4P6, KRT18P65, SLC22A4, CEP250, LINC03040, AC136612.1, H3C4, TEX14, RP11-363H12.1, KRT18P38, ATF4P3, GCKR, SEMG2, MTCYBP22, BTNL2, RP11-76H14.2, CT45A6, RP11-428F18.2, MEIKIN, TRBV5-1,
TSPO2, COPS8P2, TRIM10, RP11-47F1.1, WHR1B, CD46P1, CIBAR1P1, KRT18P55, CCRL2, GS1-542M4.3, RP11-42O15.2, RP11-700F16.2, MEIOB, PDCL2, RAD17P1, CLIC4P1, CCL3, RHAG, RP11-50D9.1, CR1L, FTLP15, VN1R48P, EPB42, DDX4, HIGD1AP16,
CA8, HNRNPA1P41, CTC-756D1.1, DMRTB1, COX7A2L, SLC25A38P1, AC092718.1, FABP5P11, RNF122, ZNF723, GPHA2, GYPB, STK31, SPTA1, MANEAL, H1-12P, SLC17A4, RPL12P30, DDX43, EZHIP, ABCC13, SMIM45, AC004019.10, NOL4, THAP8,
IBA57, CEP19, RP11-123C21.2, CTD-2313D3.1, ACY3, AC138645.2, TCL1B, SPATA4, RP11-147K6.1, TMCO5B, ELOBP1, RPL21P119, AC005086.1, ST13P18, ST8SIA1, ERMAP, CLPS, FRG1GP, EEF1A1P27, HMGB1P21, MXRA5Y, ERICH1, CYCSP45, PTGES3P3, TMPRSS12,
PLD5, FRG1FP, RP11-458F8.3, RP11-350E12.5, MTND5P13, SPINK2, SPINK9, BPGM, RNF168, CRIP3, CCDC121, CTNNA2, ZC2HC1B, HMGN1P14, ZSCAN4, HBM, LMOD3, XAGE5, SDCBPP3, RP11-67P15.1, THAP11, TMCC2, PHOSPHO1, RP11-44M6.3, GYPA,
SMIM5, EFCAB8, AC019129.1, IPO8P1, GPR146, LCA5L, RP11-1396O13.2, ESX1, KLF17, AIPL1, LIN28A, PSMC1P11, FAM182B, RP11-346D6.4, RP11-791G16.2, SPANXN1, RP11-347H15.5, RPL17P44, RPL21P10, IRX5, PAX4, RP11-462B18.1, CDHR2, ATP6V0A4, RP11-64D22.1,
ZNF23, RPLP0P7, NPRL3, MACC1, EHMT2, SLC2A4, GPR22, MAEL, BIK, WIPF3, GAPDHP32, NOP16, ERICH3, DNAJC28, HMBS, NUDT18, OSBPL5, USP8, MOGAT3, MTFMT, RPL7P24, RPL31P61, MYOG, S100PBP, HSP90AA4P,
UBBP5, RP11-188I24.1, ABCG2, PSMA8, ACSL6, ZMYND10, CLEC14A, MYO3B, KLHL34, NFE2, ZNF735, MS4A10, SMIM31, PIM1, CT47A12, KSR2, UTF1, DYDC2, GRAP2, RP1-102E24.1, AC073900.4, ATP5F1EP2, CEP63, NLRP7, TCP11L2,
PAGR1, RP11-617J18.1, MIGA1, SLC3A1, GIP, RP11-1018J11.1, SMARCAL1, H2BC1, SLC4A1, GSKIP, USP49, KRIT1, KCNH6, FAM120C, ICAM4, RP1-99E18.2, CCDC174, NFATC2IP, ENO1P1, TMEM200B, SEC11B, ELAVL3, UBTFL11, RNASE10, ACTG1P21,
AIRE, AL031664.1, AHSP, RP11-134E15.2, NDUFB4P11, KCNJ2, AC016712.2, HOXB5, BMPR1B, TAF12, HERC2P9, IQCF1, IL5RA, FTH1P20, ZCWPW1, KHDC3L, NOG, FAM193A, RP11-324H7.1, ANP32BP1, DAZL, LGALS14, CLDN18, RP11-270M14.1, OR8B5P
